GO term: organophosphate ester transport
Species: Xenopus tropicalis
Database: Gene Ontology annotations
Description: The directed movement of organophosphate esters into, out of or within a cell, or between cells, by means of some agent such as a transporter or pore. Organophosphate esters are small organic molecules containing phosphate ester bonds.
Identifier: GO:0015748
Parent terms: is a transport
Child terms with annotated genes: nucleotide transport (17); hexose phosphate transport (3); nucleotide-sugar transmembrane transport (11); coenzyme A transport (2); phospholipid transport (63); fatty-acyl-CoA transport (1); thiamine pyrophosphate transmembrane transport (2)
Aspect: biological process
Evidence codes: IEA electronic annotation

Genes annotated directly (2):
- p2rx7.2 (P2X purinoceptor 7 gene 2): acts upstream of or within, IEA
- p2rx7 (purinergic receptor P2X, ligand gated ion channel, 7): acts upstream of or within, IEA

Further genes annotated to more specific terms (98):
abca1, ano3, ano4, ano5, ano6, ano7, ano9, apoa1, apoa4, apoa5, apoe, atp10a, atp10b, atp10d, atp11a, atp11b, atp11c, atp8a1, atp8a2, atp8b1, atp8b3, atp8b4, atp9a, atp9b, calhm1,
calhm2, calhm3, calhm4, calhm5, calhm6, cptp, LOC100489081, LOC100490855, LOC100493137, LOC100497953, LOC101731311, LOC101732476, LOC101732542, LOC116409852, lrrc8e, mfsd2a, mfsd2b, pitpna, pitpnb, pitpnb.2, pitpnc1, pitpnc1l, pitpnm2, pitpnm3, plscr1,
plscr2, plscr3, plscr4, plscr5, pltp, prelid1, prelid2, prelid3a, prelid3b, slc17a9, slc25a16, slc25a19, slc25a23, slc25a24, slc25a25, slc25a32, slc25a36, slc25a4, slc25a42, slc25a5, slc33a1, slc35a1, slc35a2, slc35a3, slc35a3.2,
slc35a4, slc35a5, slc35b1, slc35b2, slc35b4, slc35c1, slc35d1, slc35d2, slc37a1, slc37a2, slc37a4, slc44a4, slc66a2, slc66a2.2, tmem30a, tmem30b, tnfaip8l3, triap1, XB994119, xkr4, xkr6, xkr7, xkr8
